Organism: Bos taurus
Source: Gene Ontology annotations
Aspect: molecular function
Evidence codes: IEA electronic annotation; ISS sequence or structural similarity

Genes annotated directly (1):
- C3 (complement C3): enables, ISS; IEA

GO term: C5L2 anaphylatoxin chemotactic receptor binding
Binding to a C5L2 anaphylatoxin chemotactic receptor.
Identifier: GO:0031715
Parent terms: is a C5a anaphylatoxin chemotactic receptor binding
